Organism: Homo sapiens
Source: GTRD 20.06 (part 2 of 3)
Method: at least one ChIP-seq meta-cluster of the factor in the promoter, -1000 to +100 bp from the transcription start site

Bound genes, continued:
VDAC1, PYGL, LONP1, SRP72, HGS, AGFG1, UTP23, SLC7A6OS, AF213884.3, ENSG00000226912, NADK2, RAB10, CUL9, AC090970.2, ENSG00000228327, LOC105371240, LINC00620, ITM2C, DNAJC10, SERTAD3-AS1, RBPJ, PTCD1, BICD1, LINC01003, ZBTB24,
THOC7, TBC1D22A, DNAJB13, WDR11-DT, VAV2, ARRDC3, LOC124901405, SMG6, GDPD1, ENSG00000274430, UBXN11, MYL12A, ITGA3, VASP, ENSG00000215447, POGLUT1, USP14, FGFR1, AC004156.1, PPM1A, EPS15, SEC23A, TMEM69, SUPT5H, DPP8,
AC004771.4, ESRRA, FAM151B-DT, AP1S3, USP39, ZCRB1, RP9, BTBD3, KATNIP, NUP205, IFFO2, ENSG00000234928, RRP1B, RELN, IFRD2, AC246785.3, HMOX1, JUN, PLAC8, MIS18A, KBTBD3, AC126696.1, NAPA, HIC1, BLOC1S4,
MT-RNR1, LSM8, ERCC3, CUX1, SEH1L, CLCN7, BPIFB1, RAD23B, TMEM237, AL356310.1, UQCRC2, PCDH9, SSC4D, F2R, HSPE1, EBF4, SLC66A3, AUNIP, ARL6IP1, EPS8, RNU5A-1, SOCS4, CENPB, UBE2D1, NPRL3,
BRF2, VPS33B-DT, SLC7A11, LINC02614, ZSCAN16-AS1, HDLBP, CDC25C, DFFA, AKAP13, SPATS2L, APTR, ENSG00000200084, PSMA7, MCM9, CDCA5, TET1, ASGR1, RUSF1-DT, PELP1, ENSG00000269755, MAP2K3, ENSG00000238166, TBC1D17, SLC12A9, FRAS1,
LIPT2-AS1, ENSG00000203804, ENSG00000215110, MIR5707, H2AC6, LINC01278, TMEM222, CEP126, ZBTB34, SAMD10, MIEN1, CCDC68, SPRYD4, SASS6, TCF3, SMAD3-AS1, RNF8, TRIM29, EPHX2, SMCR8, EIF2AK3-DT, PGM3, FAM50B, LRRC27, ENSG00000267395,
MRPS14, EBPL, CDKN2A, ECD, CRK, RRAGC, UMODL1, ORAI1, DNAJC27-AS1, GM2A, LZIC, PALMD, RTL9, FADS2, TMEM74B, PPP1R14B, VILL, NDST2, TENT5A, CDK9, LINC02569, JMJD4, AL390294.1, IDH1-AS1, CIMIP6,
PDZD7, HIST1H3C, ZNF503-AS2, FH, GCA, VPS13A, BEND3, FBXO31, NGFR, ENSG00000259215, RAB3D, TMEM229B, TBX6, P4HB, ENSG00000229291, SYTL1, ENSG00000276116, LOC124904917, MAZ, DESI2, FUT8, ENSG00000264488, SEC62, RIT1, DNAAF3,
TLCD4, UBN1, LSM14B, ENSG00000261717, KRIT1, PPP1R12C, FBLN1, ZNF213, NKAIN4, NLRC4, CRYZL2P-SEC16B, TP53BP2, BICDL1, LOC124904072, TST, ENTPD2, ENSG00000228903, OXSM, STX16, JAK3, Z97653.1, UGT2B4, SS18, MRPS21, ZNF624,
HSD3B7, POU2AF1, GRIK4, AL354861.3, MOB3A, ACSM3, TMEM106B, ENSG00000244167, ABCE1, ENSG00000272259, RIOK3, CDC42BPA, MGAT4B, LRG1, MIRLET7IHG, LLGL2, CNDP2, PRKRIP1, HHEX, GART, MIR449C, WSB1, ZZZ3, AP006287.2, ENSG00000247844,
MGME1, ANAPC4, ZBTB9, TMEM18, ZNF324, RNU6-9, PIWIL4, TSHR, UBE2V2, MCF2L, STEAP1, RUNDC3A, SLC33A2, NBPF25P, ZNF438, CNOT6L, AP3S1, RALGAPA2, CYP4F3, KIDINS220, PHIP, LOC105369885, ENSG00000267110, SMIM7, PTCH1,
ITGB1BP1, PRELID1, REPIN1, RPL22, NKPD1, MIR483, BHMT2, PUS10, NES, CYP1B1-AS1, ENSG00000248925, PHF7, AL109976.1, RBM4B, FANCD2, SERINC3, ZWILCH, DGAT1, SNX17, LOC124903629, ADRA1A, PKDCC, SDCCAG8, PKIG, FCHO2,
SLC25A20, GNB2, DENND4A, DFFB, PPT1, ANKRD28, ENSG00000257489, KDM6B, HSPA2, RALGDS, DLGAP4, RNF216P1, CEMIP, ZNF428, GARNL3, NDFIP2-AS1, CDK6, AC135048.3, CCDC88C, RRAS, ZNF341, CASKIN2, HSPBP1, BCCIP, AL592402.1,
NPTN, LAMP3, TCAIM, DANCR, CMC4, LINC01962, ETHE1, PCNT, ARHGAP31-AS1, SENP7, PPP6R1, KRTDAP, ZNF839, GSR, AL137856.1, SPCS2, TRAF3IP2, IPPK, CLOCK, ALDH3B1, USP45, RNF103-CHMP3, AC239799.1, SMIM12, PACSIN2,
ZNF813, AMOTL2, SLC17A2, TCP11L2, RPS26, ING5, SRSF4, AL008718.2, MTNAP1, STC2, AC093503.1, PET117, ENTPD8, DRG2, ACVR1, SLC25A5, LRCH4, NT5DC1, LINC01145, MIR3928, ENSG00000271119, METTL21A, KPNB1-DT, GCN1, PSMC5,
IVNS1ABP, KDM4A, MIR5091, ACSS2, ZNF654, MRPL22, CEP250, FBF1, SRSF8, MRPL43, TSNAX-DISC1, APLF, MTHFR, PHF5A, TOMM20, PXN-AS1, SREK1, TAFA5, GARS1, PIERCE1, FRMD8, PRIM1, ZNF235, MED22, PPHLN1,
NCEH1, SART1, GPR108, HUS1, RAB3IP-DT, PTPA, COX11, SYT8, BRCA2, OXSR1, ANKLE2, PLPP6, RMP64, Z93241.1, DOCK7, NAALAD2, DNAJC3-DT, GTF2F2, PRPF31, HEY1, RNY4, SLC22A31, NDUFB6, COPS6, SOS2,
ZNF322, MRPL32, MEIG1, TYW1B, TRAP1, SLC16A5, FAM174C, BCAM, PTPN1, ABITRAM, HDDC3, SNAP47, AGRN, RCOR1, THAP4, BCAP31, SELENOH, MAP2K4, ZNF264, HASPIN, AC092720.1, AL662844.4, CNTD1, XRCC2, GAPDH,
PALM, ENSG00000234494, USP2-AS1, MRPL10, RPP25L, HHATL, EEIG2, BOD1L1, WDR20, ZBTB21, SEPTIN2, PNPLA3, GLUL, VTRNA1-1, KDM4D, SCO2, LRMDA, BORA, SLTM, ENSG00000255663, FAH, ST6GAL1, ZNF439, SF3B2, ENSG00000227036,
ENSG00000257379, TMEM126B, GTF2H2C, TBL1XR1, ENSG00000215464, EBAG9, GTF2A1-AS1, MSMP, PINK1, ENSG00000226944, SLC30A1, BAZ1A-AS1, RASA1, LDAF1, ENSG00000280022, C18orf54, SLC31A2, RORA-AS1, KIAA1586, AC138932.2, UAP1, IPO4, NDRG2, AC133550.3, TMSB10,
DOP1A, CAMKMT, CRYGS, CDH1, YJU2B, ZNF696, TBCA, ARL6IP5, ENSG00000261029, EAF2, ENSG00000203709, SEC14L1, EHHADH, ENSG00000264538, IER5L, PRODH2, TLE3, RBM42, ZNRF3-AS1, AC145285.3, RNA5SP477, PIK3IP1, DNAAF8, ZNF664, IER3,
NREP, CDC16, ENSG00000260608, DICER1, ALDH3A2, METRN, EMC3, ENSG00000276470, MRPS25, AC079174.1, ENO1, ITPR1-DT, LRRC59, TGFB1, SERTAD3, CIZ1, ENSG00000267751, SUFU, NCBP2AS2, TPRA1, GPHRB, LINC00240, FBXO4, NUP50-DT, NUBP1,
TNS1, ORM2, RN7SKP175, INHBA, FOXK2, ZNF773, SYP, SMIM10L1, ZSCAN9, WASHC2A, SMG7-AS1, NR2F6, ERN1, TREX2, ACTB, ATP5MK, LINC00112, PHF3, TCTN3, MTHFD2L, CARD9, RBBP6, LRRC28, FAAP20, TMEM45A,
HS3ST3B1, SRCIN1, CDIN1, ATP5PF, MDH2, DSP, UGDH, COPB1, PTPRK, RRP1, ZNF468, CD7, IL18R1, AGAP2, TDRKH, MTMR9LP, KIFC2, LIMCH1, ARHGEF17-AS1, FAM86B1, ADK, IL23A, TLE5, CCDC39-AS1, ATXN1L,
ENSG00000230570, AC011005.4, TPPP, TICRR, MPG, JPT1, ENSG00000267740, TMEM135, ATP5PB, ITGA9-AS1, ARHGEF2-AS2, LRRIQ3, TIMM10, LOC124904154, RTEL1-TNFRSF6B, ABCA15P, CRKL, AGPS, TRAF1, TMC6, SLC27A1, RPL4, NDUFA9, PCGF3, LOC105369728,
DDHD1, DRAP1, AC012306.2, RRN3, ENSG00000225138, SLC46A1, SNORA14B, METTL9, AGAP3, CAPRIN2, ARHGEF11, AC135178.4, GRHL1, FBXO30, MAPK8IP3, ABLIM3, S100A11, BEND6, PTCD3, ENSG00000271888, PRRG2, SARAF, PCGF6, MAP3K4, TMTC2,
PAFAH1B3, RFT1, VARS1, ADAM15, SLC35F6, CHCHD3, TAX1BP1-AS1, DEPDC1B, ENSG00000278050, AC020978.4, GUK1, ZNF460, CDKN3, TNFAIP2, ENSG00000266824, LINC02366, MCM6, ENSG00000260420, ENSG00000254054, MTHFSD, ZNF670-ZNF695, ACTL8, TSPYL1, ZKSCAN3, MAN1A2,
RTBDN, ARHGAP27, ENSG00000253320, PLA2G15, ENSG00000214265, TSLIG1, HMGN4, LRRC23, ENSG00000258653, ERAP1, STEAP2-AS1, SYCE3, PABPN1, ATP7A, SLC44A4, FAM86B2-DT, AC019131.1, FUT4, MIR762HG, STEAP3, HCCS-DT, TARBP1, LRRFIP2, LINC02481, LANCL1,
TNRC6B, EIF1AD, MIR429, ENSG00000271335, GBX2, DCDC1, ENSG00000254762, SLC49A4, WSB2, SLC39A10, LOC124901355, ABHD14B, VPS51, R3HDM2-DT, RPL3, CCDC83, FZD1, PCNX4, SCLT1, TACO1, YTHDC2, LHFPL4, NDUFA8, USP43, PTTG1,
LOC100506235, AC114956.3, TRIM8, RPL37A-DT, C5AR1, ENSG00000236269, ZMPSTE24, MC5R, NDUFAF8, ENTPD7, PFDN2, DCPH1, USH1G, PCK1, FOXQ1, MCM7, ENSG00000231988, GPBP1L1, RASD1, ARPC1B, ENSG00000282827, TRIM32, MST1, CCM2L, GDF15,
DIDO1, RBM33, BCORL1, ENSG00000256028, IGFBP1, ATG14, VPS16, USP53, NGEF, ARL16, NKAPP1, ETV2, ABCA3, GDAP1, RNF145, ZFX, PAK4, PPA2, FRS3, ISL2, NNT, PRKCZ, AC010327.5, LARGE1-AS1, PIERCE2,
MLLT1, CCDC183, TMEM167B, SLC23A2, IZUMO4, CFAP184, CZIB-DT, C21orf58, AL451085.1, EGOT, PKD1P2, TASOR2, TGFBR3L, EFTUD2, PRKACA, BMP2K, GSDMD, TVP23C, MON1A, CD99, RN7SKP92, AC145285.2, STRIP1, PLCXD2, MACROH2A1,
CNEP1R1, RNU6-927P, ATF7IP2, NIPSNAP3B, TM9SF1, ZDHHC6, ABHD18, OAZ1, SULT6B1, IST1, GNPNAT1, PMPCA, CORO1A, TMEM217, SCAND3-AS1, TOMM22, CHD3, CHCT1, STK32C, FRG1BP, ADPRS, STN1, CHTF8, CFAP54, LINC00242,
DYRK3-AS1, NDUFAF6, AC004069.1, ENSG00000256448, ARMH3, HSBP1, AC137630.3, RNVU1-34, POLR2C, IL10RB, RNF138, ZNF185, CRAT, PIP4K2C, FABP1, ST3GAL4, TDP1, CDC37, KCTD14, TTC23, MIR1322, OGDHL, TMEM63B, WRAP53, AC015917.2,
CDR2, POLG2, ENSG00000115239, TFIP11, SUMO1, GJC2, ENSG00000230658, FSD1, SAMD4B, RARRES2, LIN28B-AS1, AGK, ENSG00000229666, KLHL18, WFDC2, GAS2L3, ARHGAP29, CLUL1, PHC2, AC010735.2, ABCA7, TMEM39A, AC133919.2, RNU6-92P, GNA13,
PELATON, ENSG00000254854, EPHX1, TSEN15, FERMT3, PLIN5, ISM2, LOX, KLHL2, ZNF460-AS1, AC011445.2, MIR760, SEZ6L2, CCNDBP1, MCUR1, CKMT2-AS1, ENSG00000237166, PIGL, ENSG00000205464, RPN1, KXD1, ENSG00000215154, PSMA3-AS1, NADK, WWP2,
ENSG00000111850, RASGRF1, SLC2A9, HSF2, ENSG00000220347, BCAR3, MIEF2, WDSUB1, EPM2A-DT, TAGAP-AS1, ZNF841, GSEC, ENSG00000260669, SETD1A, CABLES2, BTBD1, AKIP1, AC022784.3, GPATCH2L, SOAT1, NKTR, ENSG00000259347, SPTAN1, CIDEC, ASH1L,
AC073263.2, GUSB, RNF24, COPS2, TSEN34, MPST, DTD2, STRAP, ERG28, GLRX3, UBQLN1-AS1, PSMG3-AS1, PRIMPOL, RPS20, AC104695.4, ENSG00000264575, BCL9, SLC12A6, ENSG00000273004, IFT74, ENSG00000256632, LINC00853, ENSG00000230641, IQSEC1, PEX5,
BMPR2, AC012313.9, LOC105370532, TMED2, AP003306.1, RGMB, ANKRD36B, TEAD3, ENSG00000267282, ENSG00000242242, RNVU1-14, DEPDC7, CAMK2G, BBC3, XRRA1, MIR3663, COMMD2, GMEB1, ENSG00000271380, CDKN1A, TSNAX-DT, STAT6, TRAPPC10, CCNB3, AL359182.1,
ZNF286A, HAUS5-DT, ARRDC4, RRP36, ENSG00000260274, ERCC5, DYNC2I1, EIF3J-DT, MDN1, ZSCAN16, FCHSD2, ENSG00000226803, RBM25, ENSG00000256950, PRKDC, PTDSS1, UBA6-DT, FKBP2, SH3BGRL3, CKAP2, MAK, YJU2, NCBP3, AARS1, AL645939.4,
ENSG00000260209, AGMAT, USPL1, TIMM13, YTHDC1, LINC03051, ENSG00000251026, PCMTD2, PRKD3, RFX3, LSM5, L3MBTL3, CRIPT, WIPF2, MAT1A, SNX4, STK24, ATPAF1, MON2, FAM110A, PRR15, TOR3A, HSDL1, DNAJA2-DT, PANK4,
PLEKHA3, CACNG2, LINC00466, CEP44, SLC50A1, ZC3H10, APOC3, MALAT1, C5orf34, AC023300.1, RBIS, ESF1, MRTO4, CBX3, WHSC1L2P, CASC11, CD274, NQO2-AS1, ENSG00000279689, PRKD2, TRAPPC1, SLC7A6, TMEM62, PRKAB1, CCNK,
COQ5, ENSG00000186301, CEP83, MEIS2, PXDC1, PXN, TMEM14B, TRAF7, SLC51B, RNU6-323P, ALG10, B4GALT5, RTL10, NDUFS3, SHOX2, MIPEP, PIGP, MICA, POLE2, SWSAP1, DGKA, ANKRD39, ACOT7, PSMD9, ENSG00000255050,
LCIIAR, TCF12, FEN1, RNA5SP60, ARHGAP32, FAM169A, AC134043.2, KMT5C, ORC3, EPS15L1, ZNF706, REEP3, GLRX, PRKRA, EPO, ENSG00000258620, TMEM132A, RASA4, DDX51, LINC01730, RABEPK, ENSG00000273171, ZFYVE27, B3GNT8, PRKAB1-AS1,
SLC37A2, SLC30A6, MFSD1, CRYBG1, TAB3, SNORD15A, SRSF6, PRMT2, CERS4, RPS10-NUDT3, KIAA0825, CABLES1, AC005972.3, THUMPD1, PPARGC1A, FGG, PIM3, VARS2, GTF3C6, CCDC32, MRPS31P5, AC010654.1, MLXIPL, ZFP30, KIAA1671,
DRC8, COMT, PEA15, AC009133.2, ABCA4, LMO7, FNDC5, TIMP3, DNAAF19, LINC02288, ENSG00000272162, SIAH1, TYK2, PTMS, EIF3F, LMBR1, MNAT1, EBI3, PGAP2, MARK2, MFAP3, CHMP7, RNU5E-4P, ADIPOR2, NUTM2A-AS1,
PRICKLE3, TRMT61B, PURPL, RDM1P5, ZNF74, SEC23IP, HABP4, TEN1-CDK3, STPG1, ATG4B, RPAP1, UBE4B, ENSG00000238290, SLK, SAA4, PIP4P2, GPRC5C, CCDC107, RRAGA, PCOLCE, DLEU2, ZNF280A, RBMX, NFATC2IP, ARHGAP25,
HAUS2, PXK, WDR47, LINC02453, ENSG00000268858, NMRAL1, TRIM9, POMZP3, PTBP3, HSPA8, ENSG00000244036, UBE2I-AS1, TOB1-AS1, ENSG00000248740, FBXO33, TMEM179, CEP95, TNFRSF10C, HSPA1A, ZNF354A, ENSG00000232504, LPIN2, OTUD7B, UTP6, EXTL1,
RPS5, CRYZ, SPMIP4, SLC2A8, DENND5B-AS1, DENND10, MARCHF6, ZNF286B, ROCK1P1, DMTN, GATAD2A, CEBPZOS, PTPN12, VGF, ENSG00000263307, BBS12, MLXIP, RABEP1, TLCD1, ABHD11, OSGEPL1-AS1, LUC7L2, MIR375, VPS37A, ENSG00000245910,
AL162311.3, CRYL1, POLR3B, AC020922.4, KIAA0753, CSKMT, SNORA21, MUTYH, UBASH3B, SLC16A3, SPECC1L-ADORA2A, DOCK7-DT, COPS8, SVIP, NUP54, SPOCD1, IKZF4, CCNL1, MIR6815, PRR11, MRPL24, ENSG00000228616, FAM21EP, CCN2, OSGEPL1,
POLR2J4, LOC124904642, MERTK, ADHFE1, RARS2, ENSG00000272710, ENSG00000280302, EXD3, ALCAM, COIL, RILPL2, SLC25A19, NUDT16, USP40, ZNF232, TMEM116, AURKB, AC064807.3, ABHD12, ENSG00000235790, RPS9, TMEM38A, TSPAN4, CTSB, KSR1,
ENSG00000259251, MTSS2, CCDC102A, ACBD4, ORMDL2, POM121L2, SNX7, NEK8, ZNF805, SPIN2B, KIF15, LOC101927687, HSPA4L, HPR, IFT140, SYDE2, PCF11, CCT3, CHLSN, TIMM17A, NAP1L3, RAB43, LTBP1, YWHAH, OSGIN1,
LURAP1, VESTAR, WDFY2, CELSR1, MBD3, ZNF573, DET1, PTPN21, RNF44, PEX39, AC012368.1, COPS8-DT, RPL34-DT, BABAM1, HSPB9, SRRM1, ZNF518A, MTCH2, MRPS24, H1-2, TONSL, PSME3, ENSG00000266950, GRK3, COQ4,
CBFA2T2, MAGOHB, RPLP0, EIF4G2, THUMPD3-AS1, FBXO42, SNX15, POLA2, PBX1, LOH12CR2, ELAPOR1, PTPRZ1, POLR3C, JUP, ENSG00000234690, RPS6KA4, HACD2, RGS5, RNASET2, STAR, MGRN1, NAAA, SLC7A5, PHLDA1, ENSG00000270332,
ZNF233, JAG2, MLKL, STIP1, SNORD13, MRFAP1, EPCAM, NDUFAB1, CHMP4A, SNF8, ENSG00000260778, TRIM25, ENPP2, AKR1B1, OLMALINC, SNORD42B, AL158152.2, EPAS1, ADRA1D, SDHA, ENSG00000145075, C22orf23, STK4, AC091979.2, ENSG00000261514,
NUP133, AC067750.1, ZNF165, LOXL4, AOPEP, TTR, MAP2, FNIP2, CAMKK2, SLC38A6, SLC22A17, DNAJA2, ARMC7, RWDD2A, KLHDC4, MIR345, RPS15A, VMAC, TLCD3B, ENSG00000257839, HNRNPF, ENO1-AS1, CNOT10, MAT2B, SLC12A5-AS1,
CUL4B, CDK18, AP001062.2, CDC42BPG, TMEM68, CCDC144CP, ANXA9, ENSG00000251685, E2F6, DPP3, AC018553.2, SEPTIN7-DT, AL355001.2, SLC13A5, ENSG00000197670, SEC31A, ENSG00000231304, SPAG1, SRSF1, SREK1IP1, WDR31, CCDC97, VMA22, GOT1-DT, SLC47A1,
ENSG00000215177, SF3B5, STXBP3, PNISR, NAGK, GADD45A, PSMD11, U91324.1, BCL10, GTPBP1, NUCB2, UQCC4, UNC45A, ZNF248, RAD23A, SDC2, AC010205.1, LOC124905119, DMAC2, TGOLN2, EBLN3P, TESC, AC034102.3, SLC39A8, JADE2,
KDSR, ZNF337, EIF3H, BEX3, AC092143.2, SLC9A3-OT1, RN7SL346P, SMG8, ZNF790, SNORD54, LIPT1, ANO8, LOC105371083, ZYX, SPTBN1, SPRED2, SATB2, SLC25A12, PNPLA7, ZDHHC17, BUD31, NFRKB, MKRN1, PRDM4, ITGB3,
IGFBP6, EIF6, AP002433.1, AC243547.2, ENSG00000163156, CADM4, AL391069.3, SNX25, LRP6, CCDC59, ANP32E, FBXO46, KCP, LACTB2, SCN4A, MIR5708, CDC73, IFNGR1, BCL2L12, SCAMP5, ATP5ME, CZIB, HGD, ATAD3A, NDFIP1,
NSFL1C, SERTAD2, KRCC1, LCORL, AC008592.2, ENSG00000215483, ZNF416, PRSS12, ALG11, PDZD8, MSMO1, C2orf69, KIF16B, ENSG00000263934, TEF, ZBTB38, ASF1A, GEMIN2, ENSG00000279742, ICAM1, CAPN12, PPP1R3G, DHRS7, ENSG00000279609, ZNF425,
CA13, AC005759.1, TBCCD1, PSMC4, ZNF48, INSIG2, ENSG00000279446, RSPH1, ENSG00000251151, TMEM168, SYS1, PAM16, AP001496.2, AC103724.3, TUBA8, SPAG7, SMOC1, HMGCS1, IDS, CDK11B, PFN1, GPT2, RN7SL736P, DNM1L, EIF3A,
MAML3, POLR1F, MRPS31, LPIN3, ENSG00000272081, ENSG00000223768, RFESD, TMEM129, ACADS, GAD1, ENSG00000224467, PPM1K, CALR, RTN4RL1, IQCK, IGHMBP2, MIR5093, AC022098.2, KPNA2, SLC25A53, IL17RB, C12orf57, CA11, FLVCR2, HEBP2,
PTP4A3, MDM4, KPTN, TP53INP1, C8orf82, CBFA2T3, MT1X, ATP6AP1, WDR83OS, FMNL1, FUS, RPL21P42, ABCG2, TSN, PRMT2IP, ART4, GCNT2, C6orf47, ING1, HSPA1L, NEMP2, LOC105369167, KBTBD7, ESR2, HAUS1,
PDE8A, ENSG00000256969, MRPL13, UBXN2B, COPB2-DT, ATP5MF-PTCD1, SHARPIN, KPNA6, LIME1, ENSG00000267059, HNRNPUL1, MAX, ENSG00000230952, MAPRE2, COX7A2, HBS1L, TRMT2A, APTX, KIF2A, SLC4A2, HPF1, CTIF, SLC39A13, MRPL42, IFT46,
U47924.2, HMG20B, POU4F1, RB1-DT, INHBE, NRP1, ASPSCR1, SCP2, LINC-PINT, TMEM82, AMD1, RXRB, HERC4, ZNF792, TCEA2, PRKD3-DT, SELENOM, RND2, AC083880.1, ENSG00000253445, ADAP2, MCOLN1, DRAM2, AC100835.1, LNCATV,
PCSK9, IPO11, YY1AP1, SLC35F1, C1D, TUBB3, KANSL3, APAF1, ERICH6, AC093512.1, CCNC, MCPH1-DT, ATAD5, ENSG00000196605, PIGG, DNAJB4, AL450468.2, GTF3C1, STARD6, E2F2, PIGS, MCM3AP-AS1, ZNF417, RMI2, ATMIN,
BIN1, LARP4B, MFN2, BIVM, RAB11FIP4, YAF2, ASB6, DNMT1, NOP53, EIF2S3, ANKRD20A3P, FANCI, ENSG00000215878, VWCE, RHOT2, ENSG00000258658, STEAP2, MYO15A, SDF4, PABIR1, FADS1, CANX, LRRC37B, RAVER1, VCPKMT,
AL049780.2, EXTL2, RRM2B, POLR3F, PPP1R9B, PITPNM2, ENSG00000274605, PTPRG, ESD, ENSG00000258457, SRP68, ZNF556, ZNF593, CLIC4, DLG1, NUP93-DT, AC254633.1, DNAJB2, ENSG00000267699, RNASE4, LINC01909, CST3, TTL, MRPS15, ACE,
IMP4, ENSG00000278144, CFDP1, TMEM52, NFS1, LEPROTL1, PHB2, SLC6A6, RPS24, MTMR4, LINC00485, ENSG00000233825, ENSG00000225506, RBM47, SNX29, TRIM44, THTPA, CENPU, SF3A3, ARHGAP5, CSTPP1, SLC71A2, UNC80, MBNL1, ALG9,
EMC1, PHKB, TDRD7, B4GALT1-AS1, CCZ1, RHBDF2, HAMP, RINT1, DLST, ZNF749, PLXNB1, HSPA12A-AS1, ZNF823, GPR157, MTMR10, LOC124900322, ILF3-DT, DPYSL2, ENSG00000226314, ECE1, XRCC6, DDX49, TCF25, NOL8, ZNF354B,
ZMYM6, MB, B4GALNT1, DDX56, DOC2A, ZNF334, ANKRD40, ENSG00000176912, SMAP1, FOXP1, FAM193B, ENSG00000270136, MIR638, NGRN, PRR3, ZGPAT, ENSG00000223935, CNP, CENPW, TTLL12, ENSG00000224988, CEBPG, BRME1, ITGAL, KCNQ2,
ZNF343, SCAPER, DNAJC27, EDC4, BMP6, SFXN2, MEX3D, CCDC134, ZNF527, EEF2K, ZSCAN32, GGNBP2, FAM86B2, ASXL1, DSG2, ENSG00000269961, NBEAL2, AC092431.1, OXA1L, SNX6, CNIH2, TELO2, CEP295, TUBB, PIP4P1,
AMN, AC005332.4, SENP6, SMARCC2, ZNF181, MRPL49, LMO7-AS1, MEST, HSPD1, CENPS, SLC35H1, ENSG00000258285, OPA1, TARS2, UBALD1, APOL6, TRIM52, FBXL4, RANBP3, CHN1, NISCH, SUV39H2, NUP85, PALLD, ACADL,
CETN3, STOML2, ASXL2, C5orf22, GPNMB, PLEC, UBE2Z, ENSG00000282988, CCDC34, SETD6, SLC25A15, ZNF461, ENSG00000269921, GAR1-DT, ANKRD17, SMIM13, ICA1L, TRIM36, AL390719.2, ENSG00000230710, UBA6, RBPJL, ARHGAP22, NRIP1, TFRC,
RNU5E-1, ATOX1, CA5A, IDH1, MUC1, ENSG00000247324, LINC01849, PRR5, CTNNB1, TVP23C-CDRT4, SSR3, KCMF1, LAMTOR5, EFCAB14, PCBP2, DNAJA1, LOC122526780, TSC22D3, SH2D3C, NDUFAF4, RTF2, ENSG00000226220, HCG27, RC3H2, ANKS6,
LMF1, SLC25A51, BMF, CITED4, ASRGL1, DUSP6, ENSG00000254699, IL1RAP, EMG1-1, RBBP5, UQCC6, TXNL4A, DSTYK, PWP1, FGA, SCARB1, AC013762.1, MCRS1, GOT1, F12, NDUFA6, LMAN2, ZNF765, CDK5RAP3, MSL2,
REXO4, CDIP1, ENSG00000281311, U2SURP, RB1CC1, ASAH1, MALT1, PRELID3A, PGS1, AL117378.2, FOXO3, AC068987.2, CARS2, AC243585.2, GLT8D2, CHMP6, XYLB, EPHA2, BSN-DT, ATP13A4, PSMD1, ESYT2, NLE1, PPP1R14B-AS1, ENSG00000283352,
GHITM, NPM3, ENSG00000228839, LINC01767, UGGT1, TBC1D8, EIF2AK4, RGS3, ENSG00000225979, SUSD2, ENSG00000260057, ENSG00000273724, RPRD1A, SSB, RPS28, DLX2-DT, BICRA-AS2, H4C5, TTC14, FLNC-AS1, SLC38A4-AS1, ARPC4-TTLL3, ARL14EP, CEP164, TUBB2A,
CSNK2A2, SLC38A9, CCDC122, ENSG00000228791, GCC2, SUB1, KIF20A, ZC3H7B, SAT1, MROCKI, TMEM128, PDZD9, CSRP2, G3BP2, ENSG00000260170, RMC1, ENSG00000260702, ADD3-AS1, PER2, PDE6D, HCG9, AL158835.2, ACAP3, SLC27A2, COTL1,
SELENOF, EZR, TAF13, ADGRG6, STAG1, SPRY1, PPA1, PYM1, TPCN2, ARX, APEH, TCEA1, NUDT22, TEX2, MGAT5, SDC4, NEU3, COG5, SH3BP4, MATN1, TMEM216, ENSG00000272104, SLC39A1, EP300, ARMC12,
FSCN1, SDHAP1, MTX1, NUS1, TRDMT1, CCAR2, FPGT-TNNI3K, DDX5, USP28, PRDX1, HILPDA, KLHDC9, FBXO34-AS1, PTDSS2, FO704657.1, RNA5SP19, WBP4, SACK1H, BICRA, ARHGAP1, RPL27A, PDLIM7, TRIM26, IRAG1-AS1, LYRM2,
AC007881.3, DDIT4, ADAM28, UFL1, ENSG00000245281, MYO6, TTC12-DT, ELL, LRP10, ZBTB14, CILK1, IQGAP3, CSNK2A1, C1orf52, CD300LG, NECTIN2, CENPP, LOC107984948, ENSG00000237436, KAZALD1-DT, RFPL2, DYNC2H1, UBQLN4, TAOK3, KREMEN1,
ENSG00000152926, ABHD17A, SURF4, UBE2L3, SMIM2-AS1, CMTR2, GPAA1, NEK2, UPB1, PHRF1, LOC124900217, ZNF263, AC022511.1, PPP1R8, HOXB5, FLJ33534, C1QTNF6, TNPO1, ZNF79, DPH5-DT, SUGT1P3, PIGF, TEX22, P3H2-AS1, AL354813.1,
ETV5, ZNF271P, AL033528.2, SLC60A2-DT, SMAD5, POLDIP3, VWA7, IKZF3, NOM1, ST6GALNAC4P1, MTHFD1L, SERPINF1, ENSG00000258655, MARCHF10, B4GALT7, KLHL5, BMI1, FAM237A, MAPK6-DT, AC018926.2, CALCOCO1, HAUS3, PWWP3A, RCN1, TMED8,
C1orf35, GALE, C7orf25, TIFA, SOWAHA, HDHD3, AL138966.2, ENSG00000272677, SPTB, KPNA5, PSMD8, TGIF2, ZNF594, PAQR9-AS1, PARP16, AKT1S1, MAMSTR, LINC02777, CCNG2, ENSG00000283189, AL596087.3, ENSG00000225981, ZDHHC1, FBXO34, NUP188,
ENSG00000260249, PKP3, ZNF778, MICAL3, LINC01484, UTP4, IFT122, SNORA24B, NDUFA11, HSF2BP, MMS19, ATP1B3, ENSG00000231113, CLTB, SLC41A3, AVIL, ZNF658, ZKSCAN2-DT, FLNB, MAGI2, GPATCH2, NUP107, TNRC6C-AS1, AL023803.3, GABPB1,
HPGD, ENSG00000249898, GSTK1, FDXR, NDUFS7, RANBP3-DT, LINC01843, ID2, ENSG00000259753, CFAP57, ENSG00000267228, TSPAN10, ENSG00000223745, CTR9, CCZ1B, ANKRD54, ELK4, ZDHHC14, TRNP1, ZNF606, RAB40C, EXTL3, PRAME, DLX2, COPS7B,
ADAMTSL5, BCL2L2-PABPN1, ANXA2, CRTC3-AS1, RAB3IL1, CBFB, ETV3, RAD21L1, LIPT2, PHKG1, B3GLCT, DENND1B, SPSB3, ATN1, UMAD1, DHRS4L2, NOL6, REL, ENSG00000262583, TGFBI, POLR2E, MED31, CDH13-AS2, AL161937.1, ADGRB3,
PRRT1B, DECR2, FBXL5, SPRING1, GRN, H2AC7, SOCS3, QRICH2, GRIN3B, AMPD3, SH3BGRL2, SLC12A9-AS1, ENSG00000223508, ENSG00000250061, ENSG00000181741, ESPNL, CYP2E1, NUP93, DOLK, ENSG00000254348, ENSG00000267174, RBM7, AC104506.1, RPSAP31, TMEM9B,
CFAP20, LINC01359, ARFGEF2, ARHGEF25, ENSG00000255432, SNRPF, ATP8B2, POLD3, ATOSA, CD164, SYN3, SEMA4G, TRIM45, PDS5A, NCOA7, TSEN54, GUSBP2, RFXANK, POLK, ENSG00000224032, SPATA41, CCNI, KCTD20, LARP1B, ENSG00000254678,
PMF1-BGLAP, DPH7, GLS2, STRN3, ENSG00000253695, LRRC71, NUTM1, ST20-MTHFS, SLC25A29, POLR1E, POC1A, SORD, SLC34A1, TOX3, GINS4, LRIG1, AP1AR, FKBP14, NAE1, NLK, PSMA1, SLCO2B1, RPL23A, TUBG2, BRMS1,
LOC101927993, ALDOC, LDLRAD3, ENSG00000272410, PHF11, KRABD4, ARID1B, OLFM1, RND3, MED14, ATP5F1A, CDC20-DT, UGT2A3, RIN1, AGXT, ARHGDIA, AC009720.1, KPNA1, SCN8A, SNRPB2, CHMP3, PROCR, C19orf73, PCDHGB1, ENSG00000257830,
NCOR2, UBL7-DT, ENSG00000280303, PPFIA3, AGK-DT, KAT6A, SEC22C, MYL12B, ENSG00000273047, QSOX1, CATSPERD, CHROMR, NOP10, SKA2, NUP50, SMC2, ZCCHC2, CC2D1A, APOE, FUT5, PCCA, PDCD6, UBE2Q2P13, NFKBIL1, AL354707.1,
CARD10, ZFHX2, LDB1, HNRNPUL2-BSCL2, KLF6, TMEM70, NPAT, SH2B2, KDM3B, DYNLRB2, RPS14, MAFB, VGLL4, RECQL, EIF4E2, RN7SL521P, LINC02028, HDHD2, DCDC2, ZNF786, FNDC3A, ENSG00000225407, LDHD, TOP3B, PPARA,
FYCO1, KPNA7, ITGB3BP, RBBP4, ANXA2R, ACOT13, NR2C2, CCDC12, WAS, ZNF787, MRPS33, THOC5, DHX30, MAGOH-DT, ZNF827, ZNF221, ENSG00000260000, GATD1-DT, PEX5L, ENSG00000270316, MIR17HG, ENSG00000279692, C4orf36, NR2C1, H2AZ2-DT,
BATF2, SLC2A11, MRPL14, MIS18BP1, APC2, SMG1P1, ANKRD10, RALGAPB, GSTO1, POM121, ZC3HC1, ENSG00000270299, AL512604.3, TRPM4, RERE, PLXNB3, ERCC1, KCTD18, CPEB3, NFXL1, MYO10, CORO6, ENSG00000260498, GPATCH4, FZR1,
ENKD1, RPTOR, LLPH, TMBIM1, PLIN3, CRACR2B, LRRC75B, ENSG00000249240, ANKRD13A, ENSG00000239523, CEP70, VRTN, CEMIP2, TUT1, RAB14, MAN2C1, SYMPK, PKLR, ENSG00000283224, ANO6, FAM32A, NDUFB9, TIMM44, MAGI2-AS3, GNAI3,
MOB4, HHATL-AS1, C1QTNF1, MAPK6, SMYD2, AC002310.2, UBE2J2, GNB1, ZGRF1, SRGAP1, CIMIP5, AC245014.3, ISLR2, ENSG00000280187, CCNY, BAP1, SMIM5, NEAT1, LAMTOR1, ADPGK, ENSG00000262481, XPO6, RAB11FIP3, ZFAND1, PPP1R11,
COASY, AC005920.1, SNRPD1, ARF4, FNBP1, ENSG00000272647, AQP3, TTI2, H3C8, RAI14, ATL1, LINC02193, ENSG00000259409, HECTD3, LTV1, APOA5, MIX23, DDA1, LINC03057, PHF19, TLE2, ENSG00000251015, PCBD2, MXRA7, ANKRD34A,
DHX34, WDR73, RPL34, OAZ3, H1-4, TMEM230, RPL10A, KANSL1, MTF2, B3GAT3, ZNF205, PAIP2, WDHD1, SECISBP2L, MTRES1, LINC01623, USP7-AS1, ARL5A, ARL3, CRBN, TMEM41A, MTMR14, VSIG10, FXYD2, ENSG00000260018,
HMGCL, PCDH1, PITPNC1, AC022146.2, SNAP23, ENSG00000274259, MROH6, SRSF10, FBXO11, RUVBL1, HSPA1B, SAT1-DT, KDM2A, NDFIP2, MARVELD2, PRELID2, H2BC10, NUDT18, ENSG00000273184, FBXL15, DYNC1LI2, NIPAL3, ZNF507, GSTO2, NOL7,
DEDD2, SCMH1-DT, SLC26A2, RNF141, ENSG00000279283, HES1, IGF2BP2, SDHAP3, IRF2, MED29, TOR1AIP1, RIPK2, ZNF892, YAP1, GLOD4, GCC2-AS1, BMS1P4, PCDHB2, DSEL-AS1, ZNF121, SF3A2, ENSG00000268790, KIAA0319, AC015795.1, JARID2-AS1,
CDHR2, ENSG00000251161, SH3YL1, RYK, EFEMP2, WDR83, MED1, ACY1, KITLG, LOC100128362, RPL7AP58, HSBP1L1, FKBP10, CCT6A, SEC11A, ENSG00000248275, CYB5A, KRAS, CIAO3, PAQR4, GINM1, RN7SL382P, FAM234B, NEU1, PRIM2,
EXTL3-AS1, LAMTOR4, SPECC1L, PNPT1, RAB5B, GSX1, DDR1, PDE2A, RPL41, ABCB6, LTAP1, GRIA2, PIGK, LAMTOR3, NUDT16-DT, ZNF821, KLF5, CFL1, CITED2, DPM1, DUSP12, LINC00881, ANAPC13, TBL1X, OXTR,
LRIF1, HOOK1, VAPA, ZNF865, ZDHHC20, IGF2R, CHDH, CERCAM, ARHGEF28, ATP6V1A, FOSB, AP3M2, MIR6790, UBE2C, ENSG00000250644, CLNS1A, EIF2B5, CGRRF1, EYA3, UBXN4, ARIH2, HINT3, ENSG00000260093, RPL7, FGD5-AS1,
ENSG00000273015, ENSG00000235354, YAE1, ENSG00000260493, AC004233.3, VIRMA-DT, ZMIZ1, QARS1, CPNE1, MPHOSPH6, DRC4, HOXC10, ZNF687-AS1, EFCAB12, NEK3, CALD1, ENSG00000235214, MRPL33, LRAT, CNNM3, TRPM6, CTU2, CASP2, PTGES2-DT, RPGRIP1L,
ERBB3, ZNF598, DHX38, ZC3H6, AIDA, GPBP1, STX18, ZNG1A, AC005618.1, ENSG00000223799, ENSG00000258539, NOTCH2NLA, ENPP3, ENSG00000267001, ESYT1, UFSP2, SHF, ENSG00000225806, ERLIN2, RNASEH2A, ENHO, AC098850.2, GRK6, ENSG00000278013, SMOX,
ZNF341-AS1, NUP37, HDAC4, SBK2, ACYP2, GPCPD1, CXXC5, HS3ST2, NSMCE3, ALDH1L1, MIR1915HG, ENSG00000279865, PACC1, CENPA, LAMP2, COPS7A, PEX3, ENSG00000262660, MYDGF, RIDA, ENSG00000268186, TAB2, FBXL18, LOC124904048, RBM12B-DT,
LRP12, ODC1, MIR4470, CHN2, ENSG00000274322, EARS2, NR5A2, LINC00339, CHCHD6, NARF, GDPD5, PMEL, CLUH, VAMP2, PRKAG1, POLR2J, DEK, ITGB2, RASAL2, RWDD4, HSD17B6, GLMN, KMT2E, AL133551.1, BIRC5,
PPAN, ZNF721, TBC1D8-AS1, TAF9B, AC016738.1, MIR193BHG, DRC7, ENSG00000255254, URAHP, MC1R, METTL22, ENSG00000259054, ATF7-NPFF, LINC02166, HADH, PBK, HDAC11-AS1, PIDD1, ZFAND4, RBM23, RESP18, MIA2, CUL2, ITGB5, SLC2A4RG,
BCLAF1, RNF169, TCIRG1, RCOR3, LINC01089, EML6, MYO9A, RNU4ATAC, SOCS7, STYXL1, LINC01101, CXXC4, HTR5A, MIR4672, ADAT2, AC127024.2, KRT7-AS, NXN, PRANCR, CPLX2, ENSG00000260404, MCEE, AL031848.2, ENO3, TIGD2,
CCDC88B, FAM133B, YIPF2, AL023806.1, ATP8B3, MYL6B, TLE6, CCDC86, PPP2R5C, PAN2, PACRGL, SGO1, TAMM41, NBAS, DLG2, KTN1, HERC5, ARRB2, LOC124902769, CASP8, CASTOR3P, MAP3K13, ZDHHC7, CGB7, RPL37,
INTS6, ZNF582, NCOA3, CRTC2, ACBD3, R3HDM2, MAP2K1, NRL, FOXJ3, GABARAP, ENSG00000257135, ENSG00000272645, LENG9, APBB3, TRADD, NOP14, COLEC11, ATIC, NEURL2, ZC3H11A, PTP4A2, ARMH4, HIVEP2, BRSK1, RUSC1,
DNAAF4, SPR, MSRA, ENSG00000247317, ENSG00000279257, TSPAN3, PLEKHH2, AC009163.7, RNF113A, SMG1, DUSP7, AL359711.2, SYNGAP1, PRR14, ETFB, RGS9, TAFA4, ENSG00000267618, TET2, ARMC5, COX18, DCP1A, TEAD4, ENSG00000226386, PPP1R3E

Factor: KDM3A (lysine demethylase 3A)
